GO term: SRP-dependent cotranslational protein targeting to membrane
Species: Dictyostelium discoideum
Database: Gene Ontology annotations
Description: The targeting of proteins to a membrane that occurs during translation and is dependent upon two key components, the signal-recognition particle (SRP) and the SRP receptor. SRP is a cytosolic particle that transiently binds to the endoplasmic reticulum (ER) signal sequence in a nascent protein, to the large ribosomal unit, and to the SRP receptor in the ER membrane.
Identifier: GO:0006614
Synonyms: SRP-dependent cotranslational membrane targeting; SRP-dependent cotranslational protein-membrane targeting
Parent terms: is a cotranslational protein targeting to membrane; is a protein targeting to ER
Child terms with annotated genes: SRP-dependent cotranslational protein targeting to membrane, translocation (5); SRP-dependent cotranslational protein targeting to membrane, signal sequence recognition (1)
Aspect: biological process
Evidence codes: IBA biological aspect of ancestor; IEA electronic annotation; ISS sequence or structural similarity

Genes annotated directly (5):
- srp72 (signal recognition particle 72 kDa subunit): involved in, IEA; IBA
- srp68 (signal recognition particle 68 kDa subunit): involved in, IEA; IBA
- DDB_G0286131 (hypothetical protein): involved in, IBA
- srp9 (signal recognition particle 9 kDa subunit): involved in, IEA; IBA
- srp19 (signal recognition particle 19 kDa subunit): acts upstream of or within, ISS | involved in, IEA

Genes annotated directly: involved in, IEA (6):
srp14-1, srpR, srp54, ssr3, srp14-2, DDB_G0272358

Further genes annotated to more specific terms (2):
sec61a, sec61b
